GO term: telethonin binding
Species: Xenopus tropicalis
Database: Gene Ontology annotations
Description: Binding to telethonin, a protein found in the Z disc of striated muscle and which is a substrate of the titin kinase.
Identifier: GO:0031433
Parent terms: is a cytoskeletal protein binding
Aspect: molecular function
Evidence codes: IBA biological aspect of ancestor

Genes annotated directly (3):
- myoz1 (myozenin 1): enables, IBA
- myoz2 (myozenin 2): enables, IBA
- myoz3 (myozenin 3): enables, IBA
